Organism: Homo sapiens
Source: TFLink, small- and large-scale evidence

Targets (2):
- MMP9 (matrix metallopeptidase 9)
- MYL9 (myosin light chain 9)

Transcription factor: TIRAP (TIR domain containing adaptor protein)
